GO term: prostaglandin-endoperoxide synthase activity
Species: Bos taurus
Database: Gene Ontology annotations
Description: Catalysis of the reaction: (5Z,8Z,11Z,14Z)-eicosatetraenoate + AH2 + 2 O2 = A + H2O + prostaglandin H2.
Identifier: GO:0004666
Parent terms: is a oxidoreductase activity, acting on paired donors, with incorporation or reduction of molecular oxygen
Aspect: molecular function
Evidence codes: IBA biological aspect of ancestor; IEA electronic annotation; ISS sequence or structural similarity

Genes annotated directly (2):
- PTGS2 (prostaglandin-endoperoxide synthase 2): enables, IEA; IBA; ISS
- PTGS1 (prostaglandin-endoperoxide synthase 1): enables, IEA; ISS; IBA
